ZBTB40 (zinc finger and BTB domain containing 40)
Homo sapiens, ChEA3 tissue library, skin

Content: genes co-expressed with the factor in samples of this tissue

Co-expressed genes (299):
UBR4, HERC2, TRRAP, DCAF8, BIRC6, WASH5P, GOLGA8A, ZZEF1, OGT, HECTD4, HERC2P2, STAG3, SMG1P5, TMPRSS5, KMT2C, MZF1, WDR27, STX16, HUWE1, SMG1P3, DNHD1, POLR2J2, ACAD10, SMG1P1, PCDHA13,
KLC1, KMT2A, INTS3, NR2C2, SMG1, ATM, SUGP2, AP000347.2, NBPF5P, CEP250, RP11-848G14.5, RYR2, ZNF783, THADA, SORCS1, NKTR, RP11-124L9.2, RP11-299H22.3, GOLGA2P11, CHD6, EZH1, PCDHA8, MYH13, CTD-2269E23.3, RP11-601H16.1,
TBC1D8, MYH4, SNX18P3, RBM5, PES1P1, RP11-335E8.1, SUCLA2P2, USP34, NSUN5P1, PCDHA3, AC073091.2, BTAF1, OR10D3, CCDC144NL, TAS2R3, MAPK8IP3, COA1, ALK, FAM186B, CCNL2, OR8G2P, SOX5, OR8D1, NAIP, AKAP8P1,
DDX17, OR52D1, OR51I1, OR8C1P, SRSF1P1, MAVS, RP11-42L13.3, SFMBT2, DIDO1, OR8D2, GS1-600G8.4, OR51Q1, LENG8, ATXN3L, RP11-467M13.3, TMTC2, OR6L2P, EIF3FP1, RP11-262H14.5, SPRN, URB1, FNBP4, MED15P7, OR51M1, OR8B8,
POTEG, GTF2IP13, AC000374.1, MYH1, AACSP1, PHF2P2, OR51B6, TUFMP1, ERVW-1, AC009310.1, RP11-536C10.10, MED15P1, PCDHA2, NFYAP1, PARP8, INTS4, POTEI, OR8B4, NTN3, AC104389.31, BAGE2, PCNX1, MON2, OR51B8P, TPTE,
PIGG, TIGD1, RBM33, RP13-492C18.2, OR51I2, RP11-275A14.1, OR51B3P, SYTL5, OR8B2, CHD4, DNM1, OR8X1P, RP11-419C19.3, SLC5A3, OR51B2, RBM6, STAG3L5P, ASXL1, SLC26A1, AP000769.1, OR8G1, OR51J1, TMEM63A, OR8B10P, EXOC4,
MLLT6, DUXAP9, BMS1P13, POTEE, ASH1L, CTD-2269E23.2, BMS1P22, SRGAP2, ERBB3, DPY19L3, HERC1, PMPCAP1, RPP40P1, SPATA31C2, STX16-NPEPL1, OR8B6P, TNRC6A, WWP2, COL19A1, RP11-488L18.4, OR8A2P, SLC16A6P1, OR51A10P, PRKDC, RP11-419C19.1,
CARNS1, OR8G3, TRAPPC9, ACP6, SNX1, AC136616.1, PPFIBP1, FAR2P4, SPG11, RP11-1415C14.3, KDM4C, PCDHA7, PKD1P6, TUBB8P1, RGPD2, NPHP4, DOCK4, ANKRD30A, NUTM2D, RPL32P14, NOTCH2NLA, SLC25A24P1, GRAMD4P2, BOD1L1, CTD-2134P3.2,
LRRC37A4P, KCNV2, MELTF, SLC26A2, ZNF75BP, UHRF2, PHB2, NF1P8, SFSWAP, UNC80, RP11-345K9.3, RP11-697E23.1, SUCLG2P4, RP11-206L10.2, ARHGAP4, PDCD11, CCDC144BP, RBM39, ZNF638, RP11-536C10.26, MAN2C1, RIC1, RNF213, VPS13C, EPHA3,
POLR2J3, ZNF207, OR51K1P, NCOR1, UBR5, SALL4P1, KATNIP, RAB11FIP1P1, AL356585.1, AL356585.2, KMT2D, CH17-38B12.4, MCM3AP, PLXNB3, RP11-702C7.1, HMGXB3, SLC5A9, SNX18P12, SPICE1, WI2-88277B6.1, MAU2, AC002075.3, PDPR, DNM3, SLC6A10P,
C20orf204, TFAP2B, RBM17P4, ZFYVE26, RP11-1023L17.2, RP11-454P7.3, HTT, NF1P6, RBM15, NUMA1, DBNL, RALGAPB, BX004987.1, DMRTA1, ATR, SGSM2, CENPIP1, FAM27E3, NBPF4, PTPRS, MICAL3, E2F6P3, PLCG1, LA16C-3G11.7, TOP3A,
DYNC1H1, RP11-378I6.2, USP24, FMNL3, UBE2G2, ELMO1, DYNC2H1, CROCCP2, FOXR2, MYSM1, RLIMP1, PHB1P13, TBX10, ZNF767P, ZNF608, GRIA2, SPTAN1, SNRNP200, CDK5RAP2, RP11-378I6.3, GAK, OR13G1, HSD3BP5, BICD1
